GOBP_POSITIVE_REGULATION_OF_CELL_PROLIFERATION_IN_BONE_MARROW
Homo sapiens, MSigDB 2026.2.Hs, GO biological process

positive regulation of cell proliferation in bone marrow

Exact source: GO:0071864

Members (5):
MIR27B, SHC1, FGFR2, HMGA2, LEF1
